ins
Homo sapiens, Harmonizome dataset GeneRIF Biological Term Annotations

Set type: biological term
Association: gene-biological term associations from literature-supported statements describing functions of genes
Measurement: association by literature curation

Genes (47):
- ABCC8 (ATP binding cassette subfamily C member 8)
- ADIPOQ (adiponectin, C1Q and collagen domain containing)
- APOA1 (apolipoprotein A1)
- APTX (aprataxin)
- BRD2 (bromodomain containing 2)
- BRD3 (bromodomain containing 3)
- BRD4 (bromodomain containing 4)
- CDH1 (cadherin 1)
- COX10 (cytochrome c oxidase assembly factor heme A:farnesyltransferase COX10)
- CTLA4 (cytotoxic T-lymphocyte associated protein 4)
- CYP2E1 (cytochrome P450 family 2 subfamily E member 1)
- DRD2 (dopamine receptor D2)
- F7 (coagulation factor VII)
- F9 (coagulation factor IX)
- FNTA (farnesyltransferase, CAAX box, subunit alpha)
- GAD2 (glutamate decarboxylase 2)
- GCK (glucokinase)
- GP1BA (glycoprotein Ib platelet subunit alpha)
- GP9 (glycoprotein IX platelet)
- HLA-DRB1 (major histocompatibility complex, class II, DR beta 1)
- HLA-DRB3 (major histocompatibility complex, class II, DR beta 3)
- HLA-DRB4 (major histocompatibility complex, class II, DR beta 4)
- IGF1 (insulin like growth factor 1)
- IGFBP3 (insulin like growth factor binding protein 3)
- IL33R (interleukin 33 receptor)
- INS (insulin)
- INSR (insulin receptor)
- IRS1 (insulin receptor substrate 1)
- KCNJ11 (potassium inwardly rectifying channel subfamily J member 11)
- KLF11 (KLF transcription factor 11)
- KMT2C (lysine methyltransferase 2C)
- LEPR (leptin receptor)
- NFKB1 (nuclear factor kappa B subunit 1)
- NFKBIA (NFKB inhibitor alpha)
- NME1 (NME/NM23 nucleoside diphosphate kinase 1)
- NONO (non-POU domain containing octamer binding)
- NR3C1 (nuclear receptor subfamily 3 group C member 1)
- PDGFRB (platelet derived growth factor receptor beta)
- PPARA (peroxisome proliferator activated receptor alpha)
- PSMD14 (proteasome 26S subunit, non-ATPase 14)
- PTPN22 (protein tyrosine phosphatase non-receptor type 22)
- SFPQ (splicing factor proline and glutamine rich)
- SLC6A4 (solute carrier family 6 member 4)
- TACSTD2 (tumor associated calcium signal transducer 2)
- TCOF1 (treacle ribosome biogenesis factor 1)
- TP53 (tumor protein p53)
- UCP2 (uncoupling protein 2)
